Organism: Arabidopsis thaliana
Source: Gene Ontology annotations
Aspect: cellular component
Further genes annotated only to more specific terms: 1019
Evidence codes: IBA biological aspect of ancestor; IDA direct assay; IEA electronic annotation

Genes annotated directly (8):
- MSL2 (MSCS-like 2): is active in, IBA | located in, IDA PMID:16401419; IEA
- MSL3 (MSCS-like 3): is active in, IBA | located in, IDA PMID:16401419; IEA
- NCS1 (permease, cytosine/purines, uracil, thiamine, allantoin family protein): located in, IDA PMID:22474184
- PLSP1 (plastidic type i signal peptidase 1): located in, IDA PMID:16275749; IDA PMID:23802992
- RPE (D-ribulose-5-phosphate-3-epimerase): located in, IEA
- SCY2 (SecY protein transport family protein): is active in, IBA | located in, IDA PMID:21051552
- TAAC (thylakoid ATP/ADP carrier): located in, IDA PMID:17261580
- YSL6 (YELLOW STRIPE like 6): located in, IDA PMID:23512854

GO term: plastid envelope
The double lipid bilayer enclosing a plastid and separating its contents from the rest of the cytoplasm; includes the intermembrane space.
Identifier: GO:0009526
Parent terms: is a organelle envelope; part of plastid
Child terms with annotated genes: plastid intermembrane space (6); chloroplast envelope (719); stromule (40); chromoplast envelope (1); amyloplast envelope (1); etioplast envelope (5); plastid membrane (712)
